Organism: Homo sapiens
Source: Enrichr library Elsevier Pathway Collection
Set type: genes taking part in a curated pathway
Resource: http://www.transgene.ru/disease-pathways/

Genes (48):
CD247, CD3D, CD3E, CD3G, CD4, FCER1G, FOS, GATA3, GRAP2, GRB2, IKBKB, IKBKE, IL10, IL10RA, IL10RB, IL2RA, IL2RB, IRAK1, IRAK4, JAK1, JAK3, LAT, MAF, MAP2K1, MAP2K2,
MAP3K7, MAPK1, MYD88, NFKB1, NFKB2, NFKBIA, RAF1, REL, RELA, RELB, SOS1, STAT3, STAT6, TICAM1, TIRAP, TLR2, TLR3, TLR4, TNF, TRA, TRAF6, TRB, ZAP70

Gene set: Gluten Impact on Neuronal System (Hypothesis)
